Therapeutic Target Database, literature-reported target

Drugs by highest clinical status
Investigative: DIDS (blocker (channel blocker))

Function: Chloride transport protein, initially identified as voltage-gated chloride channel. The presence of the conserved gating glutamate residues suggests that is functions as antiporter.
Class: Chloride channel
Synonyms: KIAA0046; ClC-6; Chloride transport protein 6
Gene: CLCN6
Target: Chloride channel protein 6 (ClC-6)
